# absent salivary gland

Organism: Mus musculus
Source: Mouse Genome Informatics, Mammalian Phenotype annotations of single-gene genotypes

missing any of the saliva-secreting glands of the oral cavity

Genes whose perturbation gives this phenotype (6):
- Morc2a (microrchidia 2A): Morc2a<em1(IMPC)Wtsi>/Morc2a<em1(IMPC)Wtsi>
- Psph (phosphoserine phosphatase): Psph<tm1a(EUCOMM)Hmgu>/Psph<tm1a(EUCOMM)Hmgu>
- Ednra (endothelin receptor type A): Ednra<tm1Ywa>/Ednra<tm1Ywa> PMID:9449664
- Fgf10 (fibroblast growth factor 10): Fgf10<tm1Ska>/Fgf10<tm1Ska> PMID:11062007
- Trp63 (transformation related protein 63): Trp63<tm1Fmc>/Trp63<tm1Fmc> PMID:10227294
- Gas2l2 (growth arrest-specific 2 like 2): Gas2l2<tm1a(KOMP)Wtsi>/Gas2l2<tm1a(KOMP)Wtsi>

Identifier: MP:0000614
Synonyms: absence of salivary glands
Parent terms: is a abnormal salivary gland morphology
